Organism: Mus musculus
Source: Mouse Genome Informatics, Mammalian Phenotype annotations of single-gene genotypes

Genes whose perturbation gives this phenotype (1):
- Yif1b (Yip1 interacting factor homolog B (S. cerevisiae)): Yif1b<tm1.2Ics>/Yif1b<tm1.2Ics> PMID:26077767

Further genes annotated to more specific terms (1):
Gorasp1

Phenotype: abnormal Golgi cisterna morphology
any structural anomaly of any of the thin, flattened membrane-bounded compartments that form the central portion of the Golgi complex
Identifier: MP:0030953
Synonyms: abnormal Golgi cistern morphology
Parent terms: is a abnormal Golgi stack morphology
Child terms with annotated genes: abnormal Golgi cis cisterna morphology (1)
